microRNA: rno-miR-134-3p
Species: Rattus norvegicus
Database: miRDB v6.0
Method: targets predicted by MirTarget, scored from 50 to 100; a score above 80 is most likely real

Predicted targets, score 80 to 90 (18):
Eif3j, Tnrc6a, Jade1, Prss22, Slc22a8, Vwf, Cnot6l, Piwil2, Tbx18, Rtf2, Syt1, Ap3s1, Snx20, Gnb2, Adora2b, Clec1a, Slitrk4, Kdm4a

Transcript models since retired from RefSeq, score 80 or more (1):
NM_001105789
